# immunodeficiency 70

Organism: Homo sapiens
Source: Alliance of Genome Resources disease annotations
Evidence codes: IAGP association of genotype and phenotype

A combined T cell and B cell immunodeficiency characterized by decreased CD4+ T cells, decreased CD19+ B cells, recurrent bacterial infections, and severe cutaneous warts on the hands, feet, and face that has material basis in heterozygous mutation in the IVNS1ABP gene on chromosome 1q25.3.

Associated genes (1):
- IVNS1ABP (influenza virus NS1A binding protein): implicated, IAGP

Identifier: DOID:0112005
Synonyms: IMD70
Parent terms: is a autosomal dominant disease; is a combined T cell and B cell immunodeficiency
